Organism: Drosophila melanogaster
Source: FlyBase phenotype annotations (phenotypic class, or the anatomical structure affected)

Genes whose perturbation gives this phenotype (4):
- rb (ruby): rb<S1> PMID:10790396
- ca (claret): ca<1> PMID:15289618
- Rab32 (Rab32): Rab32<ltd-1> PMID:15289618
- cm (carmine): cm<1> PMID:10589826

Phenotype: tertiary pigment cell pigment granule
Any pigment granule (FBbt:00004234) that is part of some tertiary pigment cell (FBbt:00004233).
Identifier: FBbt:00004237
Parent terms: is a retinal pigment granule; part of tertiary pigment cell
